# Phosphatidylinositol signaling system

Organism: Saccharomyces cerevisiae
Source: YeastEnrichr library KEGG 2019
Set type: genes taking part in a curated pathway

Genes (23):
- VIP1 (inositol polyphosphate kinase VIP1)
- PLC1 (phosphatidylinositol phospholipase C)
- INP52 (phosphatidylinositol-3-/phosphoinositide 5-phosphatase INP52)
- VPS34 (phosphatidylinositol 3-kinase VPS34)
- PIK1 (1-phosphatidylinositol 4-kinase)
- INM2 (inositol monophosphate 1-phosphatase INM2)
- FAB1 (1-phosphatidylinositol-3-phosphate 5-kinase)
- INP53 (phosphatidylinositol-3-/phosphoinositide 5-phosphatase INP53)
- INP51 (phosphoinositide 5-phosphatase INP51)
- MSS4 (1-phosphatidylinositol-4-phosphate 5-kinase)
- STT4 (1-phosphatidylinositol 4-kinase STT4)
- YMR1 (phosphatidylinositol-3-phosphatase YMR1)
- INP54 (phosphoinositide 5-phosphatase INP54)
- IPK1 (inositol pentakisphosphate 2-kinase)
- ARG82 (inositol polyphosphate multikinase)
- SAC1 (phosphatidylinositol-3-phosphatase SAC1)
- INM1 (inositol monophosphate 1-phosphatase INM1)
- KCS1 (inositol polyphosphate kinase KCS1)
- CDS1 (phosphatidate cytidylyltransferase)
- PIS1 (CDP-diacylglycerol--inositol 3-phosphatidyltransferase)
- PKC1 (protein kinase C)
- CMD1 (calmodulin)
- LSB6 (1-phosphatidylinositol 4-kinase LSB6)
